# telomerase catalytic core complex

Organism: Arabidopsis thaliana
Source: Gene Ontology annotations
Aspect: cellular component
Evidence codes: IBA biological aspect of ancestor

The minimal catalytic core of telomerase is a ribonucleoprotein complex composed of a catalytic reverse transcriptase subunit and an RNA subunit that provides the template for telomeric DNA addition.

Genes annotated directly (1):
- TERT (telomerase reverse transcriptase): part of, IBA

Identifier: GO:0000333
Parent terms: is a telomerase holoenzyme complex; is a transferase complex, transferring phosphorus-containing groups
